# RNA endonuclease activity

Organism: Schizosaccharomyces pombe
Source: Gene Ontology annotations
Aspect: molecular function
Evidence codes: IBA biological aspect of ancestor; IDA direct assay; IEA electronic annotation; IMP mutant phenotype; ISO sequence orthology; ISS sequence or structural similarity

Catalysis of the cleavage of ester linkages within ribonucleic acid by creating internal breaks.

Genes annotated directly (8):
- swt1 (RNA endoribonuclease): enables, ISO; IBA
- pnu1 (endodeoxyribonuclease Pnu1): enables, IDA (occurs in mitochondrion) PMID:11406279; IBA
- dis3 (3'-5' exoribonuclease subunit Dis3): enables, ISO
- ire1 (serine/threonine protein kinase Ppk4): enables, IMP (has input bip1; part of IRE1-mediated unfolded protein response) PMID:23066505; IEA; IBA
- nob1 (ribosome biogenesis protein Nob1): enables, IEA; IBA
- SPOM_SPBC9B6.11C (CCR4/nocturin family endoribonuclease): enables, ISO
- tfx1 (translin family protein): enables, ISS; IBA
- utp24 (rRNA endonuclease Utp24): enables, IMP (part of endonucleolytic cleavage in ITS1 to separate SSU-rRNA from 5.8S rRNA and LSU-rRNA from tricistronic rRNA transcript (SSU-rRNA, 5.8S rRNA, LSU-rRNA); part of endonucleolytic cleavage to generate mature 5'-end of SSU-rRNA from (SSU-rRNA, 5.8S rRNA, LSU-rRNA)) PMID:29641590

Genes annotated directly: enables, IBA (6):
lcl3, snd1, rcl1, ysh1, las1, ago1

Further genes annotated to more specific terms (28):
dbr1, dcr1, din1, mrpl15, mrpl3, pac1, pop100, pop23, pop4, pop5, pop7, pop8, rmp1, rnh1, rnh201, rnh202, rnh203, rpl701, rpp1, rpp21, rpp40, rpr2, sen2, sen34, sen54,
SPOM_SPAC1F12.06C, trz1, trz2

Identifier: GO:0004521
Synonyms: endoribonuclease activity
Parent terms: is a endonuclease activity; is a RNA nuclease activity
Child terms with annotated genes: ribonuclease MRP activity (11); tRNA-intron lyase activity (3); RNA endonuclease activity producing 5'-phosphomonoesters, hydrolytic mechanism (23)
